microRNA set: Downregulation of ERBB2 signaling
Species: Homo sapiens
Database: miEAA, miRPathDB Reactome mature

microRNAs (38):
hsa-miR-100-5p, hsa-miR-125a-5p, hsa-miR-125b-5p, hsa-miR-126-3p, hsa-miR-130a-3p, hsa-miR-130b-3p, hsa-miR-133b, hsa-miR-143-3p, hsa-miR-145-5p, hsa-miR-146b-5p, hsa-miR-184, hsa-miR-185-5p, hsa-miR-194-5p, hsa-miR-19a-3p, hsa-miR-200b-3p, hsa-miR-205-5p, hsa-miR-2054, hsa-miR-22-3p, hsa-miR-2861, hsa-miR-29a-3p, hsa-miR-29b-3p, hsa-miR-301a-3p, hsa-miR-301a-5p, hsa-miR-301b-3p, hsa-miR-3663-3p,
hsa-miR-3666, hsa-miR-378a-3p, hsa-miR-3977, hsa-miR-4295, hsa-miR-454-3p, hsa-miR-4724-5p, hsa-miR-488-3p, hsa-miR-576-5p, hsa-miR-651-3p, hsa-miR-653-5p, hsa-miR-656-3p, hsa-miR-6716-5p, hsa-miR-708-5p
